# ZNF436

Organism: Homo sapiens
Source: miEAA, NPInter mature

microRNAs (26):
hsa-miR-548e-3p, hsa-miR-369-3p, hsa-miR-655-3p, hsa-miR-26b-3p, hsa-miR-1258, hsa-miR-4282, hsa-miR-548a-3p, hsa-miR-548f-3p, hsa-miR-302b-3p, hsa-miR-302d-3p, hsa-miR-3152-3p, hsa-miR-3145-3p, hsa-miR-1279, hsa-miR-126-3p, hsa-miR-944, hsa-miR-323b-3p, hsa-miR-32-3p, hsa-miR-590-3p, hsa-miR-2053, hsa-miR-374c-5p, hsa-miR-548g-3p, hsa-miR-769-3p, hsa-miR-195-3p, hsa-miR-548c-3p, hsa-miR-16-2-3p,
hsa-miR-335-3p
